Organism: Caenorhabditis elegans
Source: WormBase phenotype annotations

Genes whose perturbation gives this phenotype (1):
- lin-5 (Spindle apparatus protein lin-5): (allele) WB:WBVar00143936; (allele) WB:WBVar00144014

Phenotype: sexual maturation defective
The developmental process by which a progressive change in the state of some part of an organism specifically contributing to its ability to form offspring is impaired.
Identifier: WBPhenotype:0000434
Parent terms: is a reproductive system development variant
